Organism: Caenorhabditis elegans
Source: Alliance of Genome Resources disease annotations
Evidence codes: IEA electronic annotation

Associated genes (118):
- sql-1 (GRIP domain-containing protein): implicated via orthology, IEA based on trip11 (Dre)
- F56A4.3 (GST N-terminal domain-containing protein): implicated via orthology, IEA based on GSTP1 (Hsa)
- ifb-2 (Intermediate filament protein ifb-2): implicated via orthology, IEA based on LMNA (Hsa)
- D1037.1 (Protein SON): implicated via orthology, IEA based on Son (Dme)
- ubc-3 (UBC core domain-containing protein;UBIQUITIN_CONJUGAT_2 domain-containing protein): implicated via orthology, IEA based on CDC34 (Sce)
- nhr-136 (Nuclear hormone receptor family member nhr-136;Nuclear receptor domain-containing protein): implicated via orthology, IEA based on Rxra (Mmu)
- fkh-7 (Fork-head domain-containing protein): implicated via orthology, IEA based on FOXP1 (Hsa)
- gst-23 (Glutathione S-transferase): implicated via orthology, IEA based on GSTM1 (Hsa); IEA based on GSTP1 (Hsa)
- nhr-152 (Nuclear Hormone Receptor family): implicated via orthology, IEA based on Rxra (Mmu)
- lim-7 (LIM/homeobox protein lim-7): implicated via orthology, IEA based on ISL1 (Hsa)
- lmn-1 (Lamin-1): implicated via orthology, IEA based on LMNA (Hsa)
- asd-1 (RRM domain-containing protein): implicated via orthology, IEA based on RBFOX2 (Hsa)
- ceh-60 (Homeobox protein ceh-60): implicated via orthology, IEA based on PBX3 (Hsa)
- myrf-2 (Myelin regulatory factor homolog 2, N-terminal): implicated via orthology, IEA based on MYRF (Hsa)
- ubc-1 (Ubiquitin-conjugating enzyme E2 1): implicated via orthology, IEA based on Ubc6 (Dme)
- rbbp-5 (Retinoblastoma-binding protein homolog 5): implicated via orthology, IEA based on Rbbp5 (Dme)
- glp-1 (glp-1/Notch intracellular domain): implicated via orthology, IEA based on NOTCH1 (Hsa)
- add-1 (Adducin-related protein 1;Class II aldolase/adducin N-terminal domain-containing protein): implicated via orthology, IEA based on ADD1 (Hsa)
- myo-2 (Myosin-2): implicated via orthology, IEA based on MYH7 (Hsa)
- ash-2 (B30.2/SPRY domain-containing protein;Set1/Ash2 histone methyltransferase complex subunit ash-2): implicated via orthology, IEA based on ash2 (Dme)
- set-16 (PHD-type domain-containing protein): implicated via orthology, IEA based on trr (Dme)
- mab-9 (T-box protein 12): implicated via orthology, IEA based on TBX20 (Hsa); IEA based on H15 (Dme), mid (Dme) | marker via orthology, IEA based on TBX20 (Hsa)
- gst-10 (Glutathione S-transferase P 10;glutathione transferase): implicated via orthology, IEA based on GSTM1 (Hsa); IEA based on GSTP1 (Hsa)
- nhr-173 (Nuclear receptor): implicated via orthology, IEA based on Rxra (Mmu)
- nphp-4 (uncharacterized protein): implicated via orthology, IEA based on NPHP4 (Hsa)
- add-2 (Adducin-related protein 2;Class II aldolase/adducin N-terminal domain-containing protein): implicated via orthology, IEA based on ADD1 (Hsa)
- wdr-5.3 (WD repeat-containing protein wdr-5.3): implicated via orthology, IEA based on wds (Dme)
- gst-41 (glutathione transferase): implicated via orthology, IEA based on GSTP1 (Hsa)
- Y45G12C.3 (GST N-terminal domain-containing protein): implicated via orthology, IEA based on GSTP1 (Hsa)
- tbx-2 (T-box protein 2): implicated via orthology, IEA based on TBX2 (Hsa); IEA based on tbx2a (Dre), tbx2b (Dre)
- gpx-5 (Glutathione peroxidase): implicated via orthology, IEA based on GPX3 (Hsa)
- unc-104 (Kinesin-like protein unc-104): implicated via orthology, IEA based on Kif1a (Mmu)
- ceh-27 (Homeobox domain-containing protein): implicated via orthology, IEA based on tin (Dme)
- nhr-154 (Nuclear hormone receptor family member nhr-154): implicated via orthology, IEA based on Rxra (Mmu)
- elt-1 (GATA-type domain-containing protein;Transcription factor elt-1): implicated via orthology, IEA based on GATA4 (Hsa), GATA6 (Hsa) | marker via orthology, IEA based on Gata4 (Rno)
- nep-3 (NEPrilysin metallopeptidase family): implicated via orthology, IEA based on ECE1 (Hsa)
- rpl-14 (Large ribosomal subunit protein eL14): implicated via orthology, IEA based on RpL14 (Dme)
- hcf-1 (Host cell factor homolog hcf-1): implicated via orthology, IEA based on Hcf (Dme)
- swd-2.2 (WD_REPEATS_REGION domain-containing protein): implicated via orthology, IEA based on Wdr82 (Dme)
- elt-4 (putative transcription factor elt-4): implicated via orthology, IEA based on GATA5 (Hsa)
- gpx-3 (Glutathione peroxidase 3): implicated via orthology, IEA based on GPX3 (Hsa)
- plx-1 (Sema domain-containing protein): implicated via orthology, IEA based on PLXND1 (Hsa)
- mls-1 (T-box transcription factor mls-1): implicated via orthology, IEA based on TBX1 (Hsa)
- lbp-8 (Fatty acid-binding protein homolog 8): implicated via orthology, IEA based on fabp3 (Dre)
- ceh-24 (Homeobox protein ceh-24): implicated via orthology, IEA based on NKX2-6 (Hsa)
- rpl-13 (Large ribosomal subunit protein eL13): implicated via orthology, IEA based on RpL13 (Dme)
- nhr-209 (Nuclear hormone receptor family member nhr-209): implicated via orthology, IEA based on Rxra (Mmu)
- nhr-168 (Nuclear Hormone Receptor family): implicated via orthology, IEA based on Rxra (Mmu)
- irx-1 (Putative iroquois-class homeodomain protein irx-1): implicated via orthology, IEA based on IRX1 (Hsa)
- nhr-149 (NR LBD domain-containing protein;Nuclear Hormone Receptor family): implicated via orthology, IEA based on Rxra (Mmu)
- egl-19 (Voltage-dependent L-type calcium channel subunit alpha): implicated via orthology, IEA based on cacna1db (Dre)
- nhr-208 (Nuclear Hormone Receptor family): implicated via orthology, IEA based on Rxra (Mmu)
- unc-52 (Basement membrane proteoglycan;Basement membrane-specific heparan sulfate proteoglycan core protein;Ig-like domain-containing protein): implicated via orthology, IEA based on trol (Dme)
- nhr-93 (Nuclear Hormone Receptor family): implicated via orthology, IEA based on Rxra (Mmu)
- nhr-148 (Nuclear Hormone Receptor family): implicated via orthology, IEA based on Rxra (Mmu)
- tkt-1 (transketolase): implicated via orthology, IEA based on TKT (Hsa)
- nep-8 (Peptidase M13 C-terminal domain-containing protein;Peptidase_M13 domain-containing protein): implicated via orthology, IEA based on ECE1 (Hsa)
- coh-1 (Rad21/Rec8-like protein C-terminal eukaryotic domain-containing protein;Rad21_Rec8 domain-containing protein): implicated via orthology, IEA based on rad21a (Dre)
- nono-1 (NOPS domain-containing protein;RRM domain-containing protein): implicated via orthology, IEA based on NONO (Hsa)
- nhr-221 (Nuclear Hormone Receptor family): implicated via orthology, IEA based on Rxra (Mmu)
- ceh-40 (Homeobox protein ceh-40): implicated via orthology, IEA based on PBX3 (Hsa)
- scc-1 (Sister chromatid cohesion protein 1): implicated via orthology, IEA based on rad21a (Dre)
- mua-6 (Intermediate filament protein ifa-2): implicated via orthology, IEA based on LMNA (Hsa)
- nhr-60 (Nuclear hormone receptor family member nhr-60): implicated via orthology, IEA based on Rxra (Mmu)
- elt-2 (Transcription factor elt-2): implicated via orthology, IEA based on GATA5 (Hsa)
- nep-13 (NEPrilysin metallopeptidase family): implicated via orthology, IEA based on ECE1 (Hsa)
- wdr-5.1 (WD repeat-containing protein wdr-5.1): implicated via orthology, IEA based on wds (Dme)
- nep-6 (NEPrilysin metallopeptidase family): implicated via orthology, IEA based on ECE1 (Hsa)
- rfp-1 (E3 ubiquitin-protein ligase bre-1): implicated via orthology, IEA based on Bre1 (Dme)
- abl-1 (F-actin binding domain-containing protein;Tyrosine-protein kinase;Tyrosine-protein kinase abl-1): implicated via orthology, IEA based on ABL1 (Hsa)
- nhr-141 (Nuclear Hormone Receptor family): implicated via orthology, IEA based on Rxra (Mmu)
- hpo-29 (N-alpha-acetyltransferase 16, NatA auxiliary subunit): implicated via orthology, IEA based on NAT1 (Sce)
- nhr-129 (Nuclear Hormone Receptor family): implicated via orthology, IEA based on Rxra (Mmu)
- pis-1 (PAX-interacting protein 1): implicated via orthology, IEA based on Ptip (Dme)
- C27B7.7 (Ig-like and fibronectin type-III domain-containing protein C27B7.7): implicated via orthology, IEA based on Dscam (Mmu)
- nhr-206 (Nuclear receptor): implicated via orthology, IEA based on Rxra (Mmu)
- nhr-116 (Nuclear receptor): implicated via orthology, IEA based on Rxra (Mmu)
- nhr-207 (Nuclear receptor): implicated via orthology, IEA based on Rxra (Mmu)
- nep-23 (NEPrilysin metallopeptidase family): implicated via orthology, IEA based on ECE1 (Hsa)
- gst-1 (Glutathione S-transferase P): implicated via orthology, IEA based on GSTP1 (Hsa)
- lrp-1 (Low-density lipoprotein receptor-related protein): implicated via orthology, IEA based on mgl (Dme)
- sptf-3 (Specificity protein transcription factor 3): implicated via orthology, IEA based on SP4 (Hsa)
- egl-27 (Egg-laying defective protein 27;GATA-type domain-containing protein): implicated via orthology, IEA based on RERE (Hsa)
- nhr-147 (Nuclear Hormone Receptor family): implicated via orthology, IEA based on Rxra (Mmu)
- lin-12 (lin-12/Notch intracellular domain): implicated via orthology, IEA based on NOTCH1 (Hsa)
- sma-2 (Dwarfin sma-2;MH2 domain-containing protein): implicated via orthology, IEA based on SMAD2 (Hsa)
- lbp-5 (Fatty acid-binding protein homolog 5): implicated via orthology, IEA based on fabp3 (Dre)
- chd-7 (Chromodomain and Helicase Domain protein): implicated via orthology, IEA based on kis (Dme)
- rps-24 (Small ribosomal subunit protein eS24): implicated via orthology, IEA based on RpS24 (Dme)
- dkf-2 (Serine/threonine-protein kinase dkf-2): implicated via orthology, IEA based on PRKD1 (Hsa)
- lbp-7 (Fatty acid-binding protein homolog 7): implicated via orthology, IEA based on fabp3 (Dre)
- adt-1 (A disintegrin and metalloproteinase with thrombospondin motifs adt-1;Peptidase M12B domain-containing protein): implicated via orthology, IEA based on ADAMTS19 (Hsa)
- ifa-3 (Intermediate filament protein ifa-3): implicated via orthology, IEA based on LMNA (Hsa)
- mthf-1 (putative methylenetetrahydrofolate reductase (NADPH)): implicated via orthology, IEA based on MTHFR (Hsa)
- fox-1 (Sex determination protein fox-1): implicated via orthology, IEA based on RBFOX2 (Hsa)
- ifa-1 (Intermediate filament protein A;Intermediate filament protein ifa-1): implicated via orthology, IEA based on LMNA (Hsa)
- lbp-6 (Fatty acid-binding protein homolog 6): implicated via orthology, IEA based on fabp3 (Dre)
- ceh-20 (Homeobox protein ceh-20): implicated via orthology, IEA based on PBX3 (Hsa)
- nep-11 (Neprilysin-11): implicated via orthology, IEA based on ECE1 (Hsa)
- gpx-4 (Glutathione peroxidase): implicated via orthology, IEA based on GPX3 (Hsa)
- gst-25 (Glutathione S-transferase): implicated via orthology, IEA based on GSTP1 (Hsa)
- rpn-8 (26S proteasome non-ATPase regulatory subunit 7): implicated via orthology, IEA based on Rpn8 (Dme)
- rfc-1 (Replication factor C subunit 1): implicated via orthology, IEA based on RFC1 (Hsa)
- ceh-28 (Homeobox protein ceh-28): implicated via orthology, IEA based on NKX2-5 (Hsa), Nkx2-5 (Mmu), tin (Dme)
- myo-5 (MYOsin heavy chain structural genes): implicated via orthology, IEA based on MYH7 (Hsa)
- myo-1 (Myosin-1): implicated via orthology, IEA based on MYH7 (Hsa)
- itr-1 (Inositol 1,4,5-trisphosphate receptor itr-1): implicated via orthology, IEA based on itpr1b (Dre)
- ifc-1 (Intermediate filament protein ifc-1): implicated via orthology, IEA based on LMNA (Hsa)
- myrf-1 (Myelin regulatory factor homolog 1, N-terminal): implicated via orthology, IEA based on MYRF (Hsa)
- dpy-30 (Dosage compensation protein dpy-30): implicated via orthology, IEA based on Dpy-30L1 (Dme)
- nep-1 (Neprilysin-1): implicated via orthology, IEA based on ECE1 (Hsa)
- acy-2 (adenylate cyclase): implicated via orthology, IEA based on adcy2a (Dre)
- nhr-36 (Nuclear hormone receptor E75): implicated via orthology, IEA based on Rxra (Mmu)
- nep-10 (NEPrilysin metallopeptidase family): implicated via orthology, IEA based on ECE1 (Hsa)
- unc-55 (Nuclear hormone receptor unc-55): implicated via orthology, IEA based on NR2F2 (Hsa)
- F56A4.4 (GST N-terminal domain-containing protein): implicated via orthology, IEA based on GSTP1 (Hsa)
- unc-54 (Myosin-4): implicated via orthology, IEA based on MYH7 (Hsa)
- nas-39 (Zinc metalloproteinase nas-39): implicated via orthology, IEA based on TLL1 (Hsa)

Further genes annotated to more specific terms (173):
bcc-1, sem-4, daf-1, T28B8.3, zmp-2, gsp-1, gap-1, fkb-2, hst-1, let-60, gon-4, K11H3.3, aakg-3, timp-1, fbn-1, mks-3, irk-1, evl-18, irk-2, dpy-22, F59C12.3, zmp-5, srp-8, ver-4, tbx-9,
hira-1, zipt-16, unc-33, rga-6, dsh-1, snap-29, psme-4, aakg-1, daf-19, mrpl-40, unc-103, exc-5, ufd-1, ras-2, chd-3, chch-3, set-11, cox-5A, unc-62, alh-1, mrpl-15, tbx-38, ref-2, cri-2, grd-1,
mig-5, acn-1, C27A7.3, hog-1, mdt-15, hmp-1, F26G1.1, sqv-8, daf-4, hmp-2, dcr-1, fln-1, sos-1, slt-1, mom-4, sma-6, srp-2, kpc-1, ced-2, R08E3.3, lin-45, hyls-1, K03B8.6, cmd-1, dbl-1,
pigl-1, kqt-3, mtrr-1, mys-4, act-1, mks-1, atn-1, dyb-1, ced-5, obr-2, mks-6, ift-74, aptf-2, nhr-2, pld-1, folt-1, hlh-10, dsh-2, dhp-2, let-19, irk-3, prkl-1, act-5, F35G2.1, zipt-15,
alh-2, apb-1, mek-2, unc-68, srp-7, trpp-10, mua-3, ape-1, hrg-9, acl-3, alp-1, grd-11, T28B8.4, dhp-1, ras-1, cav-1, daf-12, nmy-2, osm-1, prdh-1, phka-1, ess-2, rpsa-1, myo-3, crld-1,
egl-17, cdk-12, soc-2, tbx-37, dpy-17, aptf-1, srp-6, ver-1, ver-3, unc-44, mus-81, nhr-48, wshc-5, stn-1, sex-1, Y105C5A.24, K07E3.4, Y37B11A.3, nmy-1, sli-1, enpp-1, kqt-1, ccct-1, wrt-4, grd-2,
trm-2A, act-4, aakg-2, let-418, pifk-1A, wrt-7, pash-1, T10H10.2, F47B7.2, dib-1, vab-1, ptp-2, algn-10, trxr-2, F17E5.2, mlt-4, che-3, jac-1, osm-5, act-2, rbm-5, ssl-1, mpk-1

Disease: congenital heart disease
A physical disorder that is characterized by problems with the heart's structure that are present at birth.
Identifier: DOID:1682
Synonyms: congenital anomaly of cardiovascular system; congenital anomaly of heart; CONGENITAL HEART ANOMALIES; congenital heart defect; congenital heart defects; Heart Abnormalities
Parent terms: is a physical disorder; is a heart disease; is a Cardiovascular Abnormalities; is a Developmental Disease
Child terms with annotated genes: arrhythmogenic right ventricular cardiomyopathy (14); Barth syndrome (2); visceral heterotaxy (20); hydrolethalus syndrome (1); coarctation of the aorta (6); cardiofaciocutaneous syndrome (3); Ohdo syndrome (1); Holt-Oram syndrome (3); dextro-looped transposition of the great arteries (10); impaired intellectual development and distinctive facial features with or without cardiac defects (1); craniofaciocardiohepatic syndrome (1); Li-Takada-Miyake syndrome (1); aortic valve disease 1 (4); Larsen-like syndrome B3GAT3 type (1); Kleefstra syndrome (2); cleft palate, cardiac defects, and intellectual disability (1); pancreatic hypoplasia-diabetes-congenital heart disease syndrome (1); X-linked cardiac valvular dysplasia (1); TARP syndrome (1); Aarskog syndrome (1); CHIME syndrome (1); congenital heart defects, dysmorphic facial features, and intellectual developmental disorder (1); patent ductus arteriosus (9); Ebstein anomaly (1); Noonan syndrome with multiple lentigines (3); Marfan syndrome (13); VACTERL association (13); heart septal defect (49); long QT syndrome (13); Noonan syndrome (14); Turner syndrome (2); Wolff-Parkinson-White syndrome (9); scimitar syndrome (2); Isolated Noncompaction of the Ventricular Myocardium (10); 22q11 Deletion Syndrome (35); Congenital Heart Defects, X-Linked (1); Cardiac Valvular Dysplasia (2); Congenital Heart Defects, Multiple Types (1); Alagille syndrome (2); dextrocardia (3); hypoplastic left heart syndrome (9)
